Absent outer dynein arms
Homo sapiens, DisGeNET, all sources

UMLS: C4022989
Class: Finding

Score 0.1 to 0.3 (6):
- DNAAF5 (dynein axonemal assembly factor 5)
- CFAP298 (cilia and flagella associated protein 298)
- DNAL1 (dynein axonemal light chain 1)
- ODAD1 (outer dynein arm docking complex subunit 1)
- ODAD3 (outer dynein arm docking complex subunit 3)
- DNAAF1 (dynein axonemal assembly factor 1)
